Nongranulomatous uveitis
Homo sapiens, Human Phenotype Ontology gene annotations

A form of uveitis that is not associated with the formation of granulomas.

Identifier: HP:0007813
Parent terms: is a Uveitis

Genes with this phenotype in their diseases (16):
- C4A (complement C4A (Chido/Rodgers blood group)): Behçet disease (ORPHA:117, frequent)
- CCR1 (C-C motif chemokine receptor 1): Behçet disease (ORPHA:117, frequent)
- ERAP1 (endoplasmic reticulum aminopeptidase 1): Behçet disease (ORPHA:117, frequent)
- FAS (Fas cell surface death receptor): Behçet disease (ORPHA:117, frequent)
- HLA-B (major histocompatibility complex, class I, B): Behçet disease (ORPHA:117, frequent)
- IFNGR1 (interferon gamma receptor 1): Behçet disease (ORPHA:117, frequent)
- IL10 (interleukin 10): Behçet disease (ORPHA:117, frequent)
- IL12A (interleukin 12A): Behçet disease (ORPHA:117, frequent)
- IL12A-AS1 (IL12A antisense RNA 1): Behçet disease (ORPHA:117, frequent)
- IL23R (interleukin 23 receptor): Behçet disease (ORPHA:117, frequent)
- KLRC4 (killer cell lectin like receptor C4): Behçet disease (ORPHA:117, frequent)
- MEFV (MEFV innate immunity regulator, pyrin): Behçet disease (ORPHA:117, frequent)
- NOD2 (nucleotide binding oligomerization domain containing 2): Blau syndrome (OMIM:186580)
- STAT4 (signal transducer and activator of transcription 4): Behçet disease (ORPHA:117, frequent)
- TLR4 (toll like receptor 4): Behçet disease (ORPHA:117, frequent)
- UBAC2 (UBA domain containing 2): Behçet disease (ORPHA:117, frequent)
